Organism: Drosophila melanogaster
Source: FlyEnrichr library Anatomy GeneRIF
Set type: genes linked to the term through PubMed papers that mention both

Genes (17):
- anchor (anchor)
- B-H1 (BarH1)
- B-H2 (BarH2)
- CycE (Cyclin E)
- dpp (decapentaplegic)
- Egfr (Epidermal growth factor receptor)
- emc (extra macrochaetae)
- ey (eyeless)
- gro (groucho)
- Inx2 (Innexin 2)
- Mmp1 (Matrix metalloproteinase 1)
- osa (osa)
- rho (rhomboid)
- Ten-m (Tenascin major)
- Ubx (Ultrabithorax)
- upd1 (unpaired 1)
- wg (wingless)

Gene list: imaginal disc
